Organism: Homo sapiens
Source: Harmonizome dataset GTEx Tissue Gene Expression Profiles (part 3 of 3)
Set type: tissue
Association: gene-tissue associations by differential expression of gene across tissues
Measurement: gene expression by RNA-seq

Low expression, continued:
BCOR, RETSAT, OR51E1, KCTD6, RAB11B-AS1, SNCG, ABHD14A, NXF5, KCNJ6, ZNF680, REXO6P, YTHDC2, EBF3, HDAC1P2, EML5, SLCO2B1, RTL8A, LEPR, LANCL2, KDELR3, HYAL2, EFCAB6-AS1, FAP, THSD7B, ABITRAM,
TRUB2, FOXF1, CDH19, SLC22A3, TCF7L2, SCP2, DRD4, EDIL3, BHMT2, CTNNA1, MCUR1, RASL12, ZNF546, TRO, DIP2C-AS1, RPS6KC1, ARMCX3, SH3BGR, COA5, MDFI, COQ9, MPRIPP1, ING5, PGBD5, DYNLT3,
ECHS1, IGSF5, ZNF583, CH25H, ZMYM1, TCP10L, PAPOLB, KLHL31, ZDHHC11, PGF, PDHX, LINC00942, CCDC180, SMIM8, OR10D1P, SPG7, AMY2B, ATG5, TRIM24, PSMA2P1, ENTREP1, PTCHD3P1, SUPT20HL1, TMEM132C, PROX1-AS1,
TCEAL3-AS1, JUP, COL1A2, AURKC, NMD3P1, LYPD1, C7orf25, CELSR2, HDHD2, RAD51AP2, MUSK, AFDN-DT, CICP13, DMGDH, C2CD4B, CLCP2, FAHD1, CDC16, ROBO2, PRRT1, ZNF571, KIFBP, TMEM134, SREK1, PPIP5K1,
RBM22P2, MRPL33, C14orf180, SLC19A2, STOX1, ZNF514, ZNF23, NTPCR, APP, RTN4RL2, PCDHA13, MEOX2, EIF1AX, RPL23AP3, MAPK9, ELAC2, B3GALT6, BZW2, LRTM1, HINT3, RNA5SP268, CICP14, LZTFL1, RPL32P34, LRRC2,
CDK15, GOLGA6L10, MAPKAPK5, LINC01600, ANGPT1, SERPING1, THAP7, FMOD, GPRASP1, CTHRC1, SPATA31F3, CBARP, PRSS42P, NALCN, CCDC92, PRKAG2, NUDT6, NOXA1, COX20, IFT81, DLGAP4, PYROXD2, TRIM16L, VHLL, CXCL11,
EPDR1, DDX3P1, ZNF488, VWA2, DNAAF5, TEKT3, ACP1, ESRRG, BRMS1L, MIR99AHG, KDSR, CARMN, USO1, GOLGA8N, LINC00574, DRD1, FCF1P8, CCDC169, CASK-AS1, HRH1, AK3P5, ALDH1A3, RNU5B-3P, ZFYVE21, SELENOS,
GORASP2, PSMC1P2, ZNF703, TMEM181, SLC2A11, KLHDC9, SRP9, TSHZ2, ASS1P2, PITPNM2, TBC1D17, SYBU, NXPE4, CASP12, TMEM204, AFG1L, GULOP, INCA1, RWDD3, C10orf62, TNXA, CCDC122, TMEM59L, MBTPS2, CBR4,
FOXD4L5, MT1E, LRRD1, SNORD124, ETNK2, POPDC1, PDE9A, PWRN1, JAKMIP3, OR13J1, SLC29A4, FIS1, RNF215, RTL8C, PUM1, GRIK1-AS1, SLC41A1, GLIS2, RASL10A, REEP1, TIMM23B-AGAP6, SLC16A12, ACOT1, HIGD1C, EOGT,
RCC1L, SPIN2B, EMILIN1, ACACA, USP16, GORASP1, SCRIB, SIAE, AIF1L, CTSLP3, FBXL2, TAS2R15P, ZNF16, CCDC85A, ZNRD2, MRPL35, RSL24D1P6, LRRTM4, KLHL29, FBXW4, CYP4F11, TENM4, EBAG9P1, PHACTR4, NKIRAS1,
DDO, RPF2, USP24, CCDC7, BBS2, METTL2B, AGAP12P, DUSP3, ZDHHC16, WDR5, FOXD4, SP5, CLCN6, OAF, CSPG4, PCBD2, UBE3B, LSG1, SEPHS1P4, LRRC8A, DYNC1I1, ADCK1, BAALC, UBTD2, HUNK,
PPP5D1P, PDE11A, GPS1, MRFAP1L1, ESYT3, TSPAN8, TMEM26, CCL8, GBA2, EHHADH, PTRH1, NARS2, FAM138B, MRPS28, LRP12, NDUFB2-AS1, LINC00899, ERVH48-1, EMC1, RND2, SLC38A7, ZNF576, FOXN4, HNRNPA3P9, PSTK,
FAM107A, HARS1, ITGA8, TMEM255B, MAPK10, NDUFS5, ENG, LYSMD1, PCDHA3, UGDH-AS1, LINC00315, ADORA1, PCDHA6, SPATA18, DIPK1B, LUC7L3, PSMG3-AS1, PCDH9, MAP4, TFG, TRIM68, RPL39P40, AGGF1P3, COLEC11, WEE2,
ELP2, VCF2, ECM2, FAM53A, CCL27, OR7E102P, PDE8B, MMAA, TMEM120B, MIR1915HG, ANKRD20A17P, LNX2, MALL, SOX6, ZNF480, NOAZFP, ARIH2, CBX1P1, NR4A1, BMPR1A, PKD1L1, PRSS23, LDHD, MIR770, LINC00662,
ARHGEF25, CNTN1, AKAP6, MATN3, NDNF, MAGEE2, TBCEL, NBL1, ADPRHL1, WNK3, PPM1E, TIMMDC1, PPFIA3, PCYT2, PHF14, CCDC175, CDK20, CAMSAP2, NAALADL2, GJC3, GXYLT2, EDEM3, GPR135, LMOD1, UBL4A,
ZBED3-AS1, CADM4, REV1, TSSK1B, ABCA4, DDX25, COBL, PRSS54, ISOC2, PCDH7, FYCO1, PRNP, GREB1, DIS3L, RRP15, CIB4, SMIM2-IT1, RPUSD4, HSD3BP5, NPDC1, CREBZF, MED24, NDUFB10, TBC1D23, NR2F2-AS1,
ALG1L1P, FARP2, ZBTB47, AVPR1A, ZNF844, FREM2, CLSTN2, RPS6KB1, GPC4, DNAH11, GALR1, EVX1-AS, ADCYAP1, SOX5, HDHD5-AS1, DEFB124, RBM41, MRPS25, ATXN2, CD248, KLC4, TMEM205, MPHOSPH10, ZBTB46, NME5,
DKKL1, PFN1P3, SUSD5, KCNB1, CBLN1, ZNF540, ZNF24, TRIB2, SPMIP6, GRTP1, AIMP1, MIEF2, CXCL14, COQ7, PRKCI, C19orf44, PXMP4, FGD5-AS1, PRPS1P2, CROT, TMEM72-AS1, CAPS2, CHCHD4, NRAV, NFIX,
FBXO17, RALGAPA1P1, GYS2, CISD3, EIF3KP1, TSPAN3, DORIP1, SEM1, CRHR2, EXT2, PTGER1, FBXW10B, TMIE, PARP2, NTMT1, ATP5MK, TNKS2-DT, THEM4, SEPTIN10P1, TMEM230, TPM1, EVC2, SMTN, NDFIP2, ADRA1D,
P2RX6, PLXNA1, ATP6V0CP3, NUDT7, REEP3, CNTNAP3B, ISM1, HTR7P1, TMEM53, DZIP1L, GOLGA3, ENO1P4, GPSM1, ALKBH3-AS1, AKR7A2, SPRED3, ZNF615, IFT46, ADCY1, CTSLP2, AHCYL1, USP22, BTBD8, RYK, CCDC148,
LHX6, PPP1R42, SMDT1, MOCOS, KIF1C, VGLL3, PATJ, CCNL2, ZBED8, MEIS1-AS3, UQCC1, FNTA, CFAP52, AGAP6, TNFRSF21, ARSK, YIF1A, PPP1R1C, SDC3, GNE, MARK2P13, ELP1, ME1, ZXDA, FBXO27,
NT5C3B, RWDD4, NOL6, CLMP, PEMT, RARS2, PRSS46P, SETD1A, GRIK3, NDUFAF5, MAB21L1, ZIM2, CCDC110, GPATCH2, HS6ST2, MAP2K5, PIERCE1, NDUFB1P2, RPP38-DT, NEK11, ZNF527, IGSF10, SPATA17, NUDT13, MIR27B,
MTERF3, MRC2, PCDH12, TSNAXIP1, FGF20, DESI2, DNAJC9-AS1, SLC12A4, FOLH1, LRP1B, SLC9C2, ZNF510, TMEM221, GCSH, RPL15P21, DPY19L2P4, DHRS3, CIMAP1D, PTPN13, FEZF1, NHSL1, PKD2, CCDC66, TSTD3P, NCS1,
WEE2-AS1, PCDH9-AS1, FAM90A12, SCN3B, CAVIN4, LINC00552, SEZ6L2, PRKCA, ZSCAN18, GOLGA8G, CSPG4P10, ARHGEF28, FAM90A20, NDUFS6, PRIMA1, SEMA3E, SMURF1, TSC1, B9D1, KCNJ5, ANO2, LZTS2, ZMYND12, CACTIN-AS1, KRT8P41,
PLXNA4, YBX2, TCEA2, PDSS2, PSMC3, PDHA1, PDXDC2P-NPIPB14P, FN1, DOHH, EIF4G1, FAM222B, RILPL1, FASTK, CASP16P, ZNF428, SHC3, SLC35F1, MSH4, ATL2, ARFGEF3, NDUFV1, S1PR3, RHBDL2, HS3ST2, RPS23P1,
XPNPEP3, DDX19A, GNAT1, ECRG4, TARDBP, CLCN5, COQ6, MYO15A, VCAM1, SNAP25-AS1, TGM2, SEMA3A, FAM86B2, TAF7L, SETD4, STK24-AS1, CCDC178, CIBAR1, ARHGDIG, GFRA3, MRPS21, AADACL4, CHST9, NR2F1, LINC00670,
PRRG3, ART5, MIR143, MBLAC1, FAM133B, ZNF674-AS1, ANKRD20A12P, CCDC127, ZNF470, NPNT, SOS1, RING1, ARMH4, ST3GAL3, PDGFB, MANCR, DHRS4-AS1, MED20, LIAT1, EMP1, RARRES2, SNCAIP, HSPB6, CLUH, GFPT2,
MT1A, ZNF626, MC5R, FZD1, ZNF300, FAM90A11, ADAMTS8, C20orf202, CASD1, BTBD7, CLBA1, RMND5B, CFAP91, ZMIZ1-AS1, MVB12B, PTCD3, PDZRN3-AS1, ACOT2, METTL2A, SFRP1, ZNF593, FXYD1, LRATD1, SYNJ2, FBLN2,
GFM1, GOLGA8K, NUP35, MLIP-IT1, SELE, TSLP, SLC10A6, RPRD1A, ZNF248, HMGN3, CBX3P4, MAN1C1, TTLL7-IT1, ATP1B2, TRMT61A, NCAM2, SLC25A16, CIMIP6, SHANK1, MRAP2, LPAR1, WNT5A-AS1, CSDC2, GABPB2, CYP4V2,
ARHGAP44, NRP2, EPHA7, SIK1, MBD3, ZNF197, FAM47E-STBD1, GPR37, PLAC9, PDCD5, NDUFS8, PRICKLE4, MTPAP, CNKSR3, IVD, FAM76A, CDIP1, FBXO36, MASP2, MIR570HG, NTAN1P2, RRN3, LINC01933, PDGFC, GALR3,
ERVK13-1, LSM1, MUM1, POU6F1, ERCC4, TGFBR3, CNTN4-AS1, SETBP1, GPR75, BLZF1, TAS2R6P, EIF2AP4, SLITRK6, LOC101928885, AGAP5, HAGLR, NOX4, SLC39A13, HMGB3P9, SPESP1, GRID1, TATDN1, CMAS, CLCN3, CES2,
EIF5B, SLC30A9, COL4A6, INMT-MINDY4, PCDHA10, NDUFAB1, SGIP1, CKB, IZUMO2, PTGR1, DMPK, HSD11B2, SOX3, NEK5, USP54, RUFY2, RPH3AL, NF2, SLC45A1, NEK10, IGSF1, NR2F1-AS1, TMED10, RET, EPM2A,
PDZRN4, TENT5B, LINC00867, REX1BD, MYOCD, LSS, CMTM4, MSX2, PGAM1P3, KEAP1, ITPR1-DT, ARL4D, IL17RE, PLLP, ADH5, GAPDHP32, ST7-AS1, RECK, LAMA1, GREB1L, FXYD6, CEP20, SDK1, GRSF1, AHI1-DT,
SNORA15, POU2AF3, UQCRBP3, GEM, ZNF98, SLC22A17, TSPAN15, FGD6, HPGDS, MPV17L2, NUMBL, STX2, CICP16, MMP2, CD9, EVC, FBXW8, COX14, PBOV1, SYNC, LUM, ZNF75A, RPS26, FAM234B, LINC00839,
RP9, RPS4XP22, EGR1, ITGA6, CHN1, MYCNOS, STEAP2, COG7, PLEKHA7, DCN, FAM20B, ABLIM2, PCDHA2, ABL1, RBM28, APCDD1, MAPK8IP2, NACAD, ATE1, THAP7-AS1, SMIM10L2A, C2CD4A, MFAP2, MAP6D1, IP6K3,
VAMP4, SERAC1, HSPA8P4, ALDH1L1-AS2, HMGB3P7, MKRN2OS, DNAAF2, VPS50, AARS1, C22orf23, SLC5A7, CYYR1, CCL26, EARS2, DUSP8, IQCH, ASAH2, CCDC47, RAB18, UBL3, MAPK4, ACTR3B, CPZ, AGBL4, EN2,
HOXD3, ALX3, FLRT3, GOLT1B, GSTM2, BAIAP2, DTWD1, AHNAK2, ZDHHC8, TRPC1, GATD3, TLCD5, IMP3, ZNF420, GDF10, RNF138P1, BCAT2, MXRA7, EFNB3, SCCPDH, PHKB, ZNF780B, CIMIP2B, DYNLT2, RNF7,
GOLM1, METTL24, GOPC, SCARNA17, VLDLR, DNAH2, TP53AIP1, KCNIP1, PROCR, SUPT7L, RMDN3, DACT3, SRPRB, RPAIN, HTATSF1, ANXA2P1, GALNT8, FTO, ROR2, POLR3H, FGFR1, DCXR, GABRR1, CEP95, MCCC1,
C16orf89, NGEF, RPL29P24, SERF1B, SLC38A4, SPARC, KYNUP2, SOWAHC, ATP9A, OAZ3, FZD5, TMEM9, ATP5F1C, MYLK, TBC1D24, PXMP2, PPP1R26-AS1, AKR7L, SCTR, BKGD, LRCOL1, TCAF1P1, ACE, COG1, FAM161B,
MARCKSL1P2, ENKD1, SYNPO, LETM1P2, LRP1, ZNF232, ERBB3, LINC00844, CLCN2, SLC2A3P4, SYNPO2, ITFG1, NEK4, RCN1, VEZT, TSFM, NRIP2, DNMT3B, C10orf88, CTNNAL1, SLC25A4, PCSK1, ROR1, GAS6-AS1, VANGL2,
PDE12, MRPL3, AARSD1, COL13A1, LRRC37A5P, RB1CC1, TEKT4P2, POLR2L, RPS26P55, SLC25A13, TARS3, ZNF696, COL1A1, ADAM20, PRSS37, ECT2L, UQCC6, TMEM240, SPINK13, MRPL45, IPO13, PRPH2, MTA1, CNBD2, RD3,
PDZD2, SIX4, C6orf136, TSPYL2, ALK, MRPL58, EBNA1BP2, MSI1, CAPN9, NOC2L, HDAC6, HTR1B, XIAP, FGGY, C11orf91, CRIM1, KANSL1L, CATSPER2, AVEN, B3GALT5-AS1, MINDY3, POPDC1-AS1, FAM177A1, SLCO1C1, LINC01559,
TMEM126B, PANK1, TOM1L2, OSGEPL1, CACTIN, USP13, ANKAR, ITGB1P1, MIR4721, MAPT, C22orf31, CTBP2P8, TYW1, SMYD5, VPS45, LTO1P1, DSCAM, RBMS2, C6orf89, UBE3A, MAOA, COG2, TRAPPC6B, CCNYL2, BRD3OS,
ZNRF1, TSPAN4, SKIL, PLAAT3, DUSP14, ITPRID2, GCLC, RASEF, GNPNAT1, CAB39L, TDRD3, KLHL10, ADARB1, DUXAP4, C19orf81, PROM2, SLC29A1, MSANTD2, LNX1, SPATA4, STAG3L5P, FOXK2, LINC00964, CALCR, ZNF790,
CGREF1, DYNLRB2, PCID2, RNF214, RAB40AL, CHRDL1, CST3, LDLRAD4-AS1, SLIRP-OT1, ZNF285, CCDC81, PSORS1C1, MYO3A, APIP, METTL1, DRC8, FAT3, MRPL57, TMEM237, MIR3960, SENP2, IFNA20P, KLHL25, LAYN, CMBL,
SPACA9, PIH1D2, NR5A2, TSLIG3A, VWF, ZNF75D, DNAJC27-AS1, RPL5P30, SMAD1, NDUFA6-DT, SEMA3D, ACADVL, CD99L2, PBLD, ZNHIT2, ABHD18, GAB1, TGFB1I1, HIGD1AP11, PLPP2, MYH7B, IFT38, SKI, ANKRD26P4, FSIP2,
MAGED1, MAPK15, MEGF10, RYR3, TUBD1, CDRT4, SLC4A3, TOMM7, DGKB, PHF7, F8, UQCC2, FAIM, NKD1, ETV5, PCDHA14, DNAJC27, INPP5E, HACL2, TIMM13, RHOU, HOXD1, OR7E99P, ZNG1A, PRSS50,
FAM135A, ZNG1B, NCBP2AS2, INTS10, CCDC102B, WDR59, PCDHAC1, DUSP19, SLC38A6, LRRC4B, CLCNKA, BAMBI, SPATA46, AQP7P3, NAP1L5, ZFP62, THUMPD3, BAIAP2L2, TMEM8B, ZNF582, STUM, FAM90A13, EYA4, IGSF21, ASCL3,
SWI5, AOX1, LAMB4, ENTPD3, GCSHP5, FER1L5, C3orf36, ISCA1, DHRS4L2, BRD1, ACTG1P4, PURG, NYAP1, AJUBA, MT1L, SLC2A12, AFG3L1P, CLCNKB, FBLL1, SLC48A1, SHISAL1, VKORC1L1, NICN1, ZNF568, TAF6L,
PRXL2C, RPS6KA6, RPS4XP7, ZNF483, NALF1, TEX35, KLHL20, DOCK9-DT, ZNF558, ASTN2, ANKRD6, RAB11FIP2, MLLT10, SKIC8, ULK3, LACTB2, THAP5, LRTOMT, PAPSS2, PPP5C, TPRXL, WDR25, CYP2G1P, CCDC181, UFSP1,
EPHA6, DCAF12L2, KIT, SCAMP1, SLC27A1, CFAP53, SNX16, APLF, OR3A3, MEX3D, ANO4, AK9, LRRC73, DCX, FBXL4, PSMC5, LIN7C, CCDC54, LINC00632, KLKB1, INSL5, DNAJC2, TRMT44, ZDHHC23, SLC16A14,
OCA2, SULT1C2, SLC16A4, PRRT2, BOK-AS1, ELOA2, AHCYL2, IGSF22, CSRNP2, RAET1E, ZNF547, NDUFS4, DBT, FGF18, SQSTM1, NALF2, CT62, TMEM41A, CNTLN, TRMT5, BUD23, LSM3, KIAA0087, EXOC3L2, C9orf50,
ECPAS, DNAJC12, STXBP6, LAMC1, RHBDD3, ARMC5, HAP1, CD59, RPTOR, NGDN, LGI2, EVA1C, SH3BGRL2, ZSCAN1, PRMT9, NAALAD2, PAXBP1, ACAN, ENOSF1, SRSF5, GCK, MPZL2, FERMT1, ASB9, TMEM14B,
TECRP1, TCF7L1-IT1, HP1BP3, POFUT1, FBXL7-AS1, COL6A3, GPATCH4, ZNF606, ABL2, MTND1P14, SHLD2P3, NET1, LINC03122, ALAD, AQP11, FGFR2, IGSF11, PHPT1, NPIPA3, NAP1L1P1, METTL15, ZW10, ACE2, ZNF721, STPG1,
TAS2R20, LIG4, TAF9, DHX30, ZKSCAN2, CCDC177, USP50, CFAP210, VWFP1, TWIST1, MT1M, PCDHGB3, STXBP4, H1-9P, CFAP157, TBC1D19, VARS2, ZNF559, ENDOU, MFSD8, RNU6-8, SMO, UBE2E3, HYI-AS1, CFAP418,
ITGB1, MEIOC, MIR658, ZNF2, EYA2, C1ORF134, ABLIM1, HAS3, MAST2, BRME1, PSORS1C2, GPT, ARHGEF4, TTC8, PTF1A, RTEL1, PTHLH, HSFY1, MRO, CHN2, RINT1, SGCE, CBFA2T2, SYNM, TOM1L1,
LCN10, GAS8-AS1, MDH1B, PURA, NFATC4, NKX3-2, CBR3-AS1, HDAC8, CAPN6, CDHR3, CFAP70, C4A, ABCC8, PHF2, ZNF528, UBAP1L, ADGRG4, RTL5, ZSCAN2, SIRT1, IL20RA, UFSP2, TMEM44, PLXNB3, FAM168B,
ZNF418, GOSR1, PRKRA, BEAN1, OSTCP2, SRSF12, ATOSA, GUCY1B2, AVPI1, HMGN1P18, EEF1E1, SNORD116-14, NAT8, TSN, PPL, WFDC3, ALDH9A1, TMEM200C, RBAK, TRHDE-AS1, PTGER3, ZMAT1, B3GALT5, DNAH5, DPY19L2,
FSTL3, ZDHHC14, SNX18P9, AQP7, COX6C, WDR93, CGRRF1, CDH4, AMFR, SH2D7, MYH10, LINC00840, MTOR-AS1, EPN3, TSSK3, CTU2, TMEM64, JAM3, ACTA2-AS1, HERC2P5, ABCA11P, PTGES2, SERPINF2, PPP1R36, PGM5-AS1,
NDUFA6, JMJD8, TUBBP10, LINC00648, GPAA1, HPF1, GPR39, COX8C, C6orf141, COL8A1, CLIP3, MAP4K5, CFAP44-AS1, HECTD4, NFE2L1, PLPPR4, FBXW12, ANKRD50, C3orf49, ANAPC13, ACVR2B, SNRNP48, TP53TG3, P4HTM, EVX1,
RNF126P1, PRX, FHL5, PHYHIP, CATSPER4, FGFR3, KIAA0408, B3GALNT2, HADH, DPM3, MIPEP, WNT3, PDPK1, MESP1, SLC26A4, SOX10, LINC00578, NKX3-1, TLCD4, ZNF639, GCM2, BAG3, LOXL1, WDR27, MTHFD2P1,
LRRTM1, PERP, ANKRD20A3P, TAS2R5, ASS1P11, HTR2A, SLC10A4, MED9, KRTAP5-7, PREPL, RLIMP2, SMIM17, ATPSCKMT, SDHAP2, THAP2, ATP5F1D, DYNC1H1, FLG, COL6A2, TMEM135, PGBD4P7, AMOT, PHEX-AS1, DNAJC21, PTGFR,
NTM, MORN1, CROCC, SORCS2, RPL7L1P12, CD81, PCARE, ANKRD35, GLIS1, DDR1, RGS4, NME1-NME2, FAM90A5, OTUD3, SPATA6L, KCNK2, TM9SF3, ACAP3, DIS3L2, CCDC39, EML6, COX11, ASB4, RNASE7, L3HYPDH,
IGFBP2, LINC03124, TCF23, ATP5PD, GPR26, KRTAP5-10, CIBAR1P1, BOK, RSPH3, CSNK1E, SNAP47, ANKRD10, OSGEPL1-AS1, ZNF404, RPL13AP17, CHRM3-AS1, NOL10, SHROOM2, TPRN, ZNF876P, ZFP41, CELF4, TTC21B, FAM3A, IARS2,
C4B, HSPB1, NBPF13P, ROMO1, PIGW, FRMD1, FZD6, RPRD2, ZNF534, COMT, SEMA6A-AS1, OMD, PLA2G5, KRT10-AS1, EBF4, CTBP1-DT, LGALS3BP, NDUFB1, PDE8A, NTAQ1, MROH5, EPHB3, MBTPS1, CALML3-AS1, DBNDD2,
ALKBH8, FAXC, SKOR1, SNORA59A, ANKRD45, MUL1, NME7, LRRC49, KCNE2, ALG14, CCDC184, ARHGAP20, METTL17, ARHGAP23P1, KCNJ14, TPTE2P6, PSAT1P3, HABP4, ERAL1, MIGA1, SLC41A3, KDELR2, ERAS, SCML2P2, SPDYE9,
UBXN8, GLRB, LPIN1, ZNF644, TSR3, TDRD5, GTPBP3, AGT, C10orf143, MRPL46, USP27X-DT, EFEMP2, KLHDC8B, ITGB4, ARHGEF26-AS1, PITPNM3, HAPLN2, C1QTNF9-AS1, PRDX2, TRPC3, ZNF732, PLBD2, OR6B2, DLX6-AS2, MMP11,
ZNF271P, SNORD103A, STK31, COG3, ZNF48, SCNN1D, AGAP14P, SIVA1, MIR4454, ACTA2, GRAMD4, ZNF585B, COPS2, IDE, DPYSL2, TBX18, TMA7, FILIP1, KLHDC3, NEGR1, ANKRD13B, MRPS2, AFAP1, SBSPON, RIC3,
ZFAND5, SCN11A, LARP1, NAPG, MAPRE1P1, CES5AP1, ATP5F1AP3, LINC00652, SNORD91A, ALKBH2, CPEB1, TMEM18, SEL1L2, SLC6A2, CDKN1C, EOLA2-DT, PTOV1, C1QTNF3, ENOX2, LRRIQ1, GCOM1, TMEM94, ENTREP3, PHLDA3, KLF11,
EIF4A2, LTBP4, MIR1287, USH1C, KCNQ3, LGR5, TAS2R14, CALCA, PDE4C, KCNH1, RFX8, FBXW11, FHL1, ANKRD20A1, POLR2F, TRPT1, LINC00562, ROBO3, ACADL, RAB13, ACBD3, UNC50, NEURL4, CISD1, SLC25A30,
DCLK1, DNAJC10, MIR324, RPL9P25, KAZALD1, NID1, AKAP3, BRSK2, FCN3, TTC3, HAPLN4, SFXN4, SMARCE1P5, STARD8, PTPN23, FNIP2, SLC35D1, HMGB1P37, ST6GALNAC6, FOLH1B, UTP11, WNT11, FEM1B, LINC00323, MAN2C1,
SPEM1, LINC00607, HMGN1P24, PCDHA12, GOLGA8J, RABL3, GOLGB1, EXTL1, GKAP1, INPP5J, GBP1P1, RNF128, TENT5D, C6, PSMG4, NAE1, VPS54, SPMIP5, STAC, GATA2, KRABD4, CRYAB, MROH2B, LUC7L, ENPP2,
LTV1, SNX18P15, NME9, MCC, ZNF202, LIMA1, AQP4-AS1, CHID1, ZMYM4, TRPC6, MRPS27, GOLGA8IP, MTND6P21, FGF10, SLC25A25, SLC25A41, IL17D, TUFM, NEXN-AS1, CC2D1A, C8orf34, EMC4, TMEM233, COMMD9, EHBP1,
AGO3, ZYG11B, PWRN2, ANKFY1, DOP1A, INHCAP, SHPRH, EIF3CL, RWDD2A, LRRN4CL, NUDT14, HAND2-AS1, SPEF1, SERPINB6, SELENOI, MAP3K10, JADE3, FAM78B, PIK3C2A, KHDC4, BMPR2, RRAGB, FAM185BP, SARS1, NANP,
MIR937, SNORA4, DNAL1, HEPH, RP9P, DAZ2, LOH12CR2, NSMCE4A, LANCL1, HCCAT5, FGFBP3, CCNT2, TMEM31, EFHC1, TPTE2P3, ST6GALNAC5, CCDC80, KCTD1, GRHL1, RAG1, TRMT11, MYO1D, TYW1B, IL22RA1, ATF4,
FKTN, FOXF2, RANBP2, ADAMTS19, ILF3-DT, CCNO, KLHL26, ASNSD1, ATAT1, HNRNPA1P36, ULK2, SEC31A, MIR564, LCLAT1, ZNF22-AS1, SH3YL1, NDUFA11, NAP1L3, INMT, GNAO1, UBQLN4P1, TMEM115, ANKRD17, COQ4, PEDS1,
CCDC116, RPS20P22, AMER1, ZNF432, TUT1, FAM133A, TSPEAR-AS2, KCNN2, AAAS, TAS2R10, EXOSC6, MT1P1, KIAA1328, DIO2, PCCA-AS1, SCGB2B3P, ALDH6A1, ACER2, SCAPER, C3, MEIOB, CCDC162P, DTWD2, CPLANE1, WDFY3-AS2,
CD151, TNMD, HSD3BP2, POLR1A, LINC00668, ANKRD18CP, HSPA9, SRSF11, PROK1, AMMECR1L, DSP, CILP, CEBPG, ADGRD1, TSPAN11, RIPOR3, DUSP23, LMBRD2, ADCYAP1R1, PHC1, ACVR1C, L3MBTL1, GPHRA, ATG101, CTNNA3,
TMEM132B, ARMCX5, SEC63, SUPT3H, CPS1, IGFALS, MAGED2, FAM86JP, SLC38A8, BCL9L, SYT10, ANGPTL8, TTC3-AS1, OSBPL10, PHC1P1, CADM3, GOLPH3, PNMA6A, LYPLAL1, MTR, DCUN1D2, RPS15AP10, CELF6, PFN4, CEP126,
SREBF1, USP46, TMEFF2, ZNF10, LINC00882, ZNF875, PRH2, TSPEAR-AS1, LINC01310, CIB2, TTLL6, SH2B1, YJEFN3, LDOC1, NR1H3, BCKDHB, OR51E2, DDRGK1, TMEM35A, MRPL18, RNF121, DNAJB2, TOMM20, TPBG, EXTL2,
ANXA13, ADAM1A, HEATR6, TPTE2P5, HAND2, DACT1, LGI3, MATCAP1, SCARA5, PCSK2, ELOVL2, CCNQ, ZNF446, HIGD1A, SLC16A6P1, IMP4, MIR4800, HOGA1, EPN2-AS1, FBXO28, KCNV2, VPS13A, HACD1, FAM222A, RGPD6,
HNRNPDL, LYPD5, SLC44A3, AP4S1, NPAP1, MLPH, RFNG, CNGA1, LRRC75B, CNTN5, ACOT6, MTCL3, USP32P1, THUMPD3-AS1, FAAH, DNAH12, PRTFDC1, KCNC4-DT, ACOT11, SPTSSA, NRAD1, RAVER2, AQP6, PRRC2B, RPL7L1,
COL3A1, TRMT13, KLC2, ADH1B, KDM4E, FEV, FBN1, ARL6, CTNNB1, ZDHHC8BP, VN1R108P, TRIM37, ZFP28, BRF1, LACC1, TBCD, LRRC74A, RP1L1, ASIP, PIK3R4, RCC2P6, HSD17B12, TM2D1, PLCD3, PNISR,
ZNF362, KIF21A, SDHAP1, VEGFB, ANAPC11, RPS24P12, RPS27L, ZNF132, DNAJB8, AIRIM, CZIB, FLNB-AS1, SMYD2, MT2A, MST1L, BTBD16, MIR1909, TRAK2, SHLD2, PODNL1, MAMSTR, PTCHD1, ZPR1P1, SNRNP70, RPRD1B,
RPS11P6, ZNF25, MPP2, SLC26A1, GPM6B, TCHH, ZNF175, NDUFB5, LINC00567, TMEM232, MAGEH1, TAF1C, SCUBE1, A4GNT, PGM3, COPS6, DVL3, MZF1, GUCY1A1, CDH2, CTSL3P, WDR90, TUBG2, SLC66A1, TIMM17A,
CADM2, GSE1, STK36, GSTM2P1, CFAP126, GTF3C1, EIF3J-DT, CDS1, FRG2C, INO80D, CYCSP34, FOXP4, ZNF507, INF2, TAB1, PTPA, ACTG1P3, ATG14, DYNC2LI1, LAMC3, KIZ, SLC26A2, COPS9, PALM3, RIPPLY2,
SPIN2A, THRA, ZNF322P1, LTBP2, TP53INP2, PDLIM4, ALDH4A1, DYNLL2, FAM133CP, ALX4, PELP1, COX7C, ANKS1B, LTO1, SLC2A3P2, OXGR1, SKP1P1, PCDHA11, COPS5, SURF6, DPRX, GLIPR1L1, AKNAD1, FKBP14, SAYSD1,
GRAMD2B, APTR, ABCD4, NUDT10, RAB41, ZNF69, NPR1, GDNF, CCDC183, MBLAC2, MFGE8, SEMA4G, PIP4K2B, FAM135B, FHIP1A, ESF1, BCL2L2-PABPN1, SGK2, DPH7, ST13P11, PIAS3, SH3RF1, ZNF684, NAA35, FAM199X,
MDK, EXOC3L4, URI1, OR11H7, EVA1A, SYNDIG1, ERICH4, PTBP2, LRFN4, H2BP1, PI4KAP2, RNGTTP1, CCT6B, BLCAP, RDH13, SLC2A13, SEPHS1P1, METTL5, GREM1, FAM238C, SHISA4, LINC00404, BTD, TCF21, SNORA66,
HOATZ, PLEKHG4B, RPS3AP44, RABGAP1, MAF, ST13P20, MGP, CT55, LZTR1, CXADR, KIF13A, PRPSAP1, FAHD2CP, PRP4K, TIGD7, TSPYL5, NLGN1, LRAT, WHAMMP2, MAPDA, NRG4, OR8S1, ZNF286B, EGFLAM-AS1, CHD9,
LINC00365, TIMM50, CLASP2, CICP26, RPS19BP1, CLIC4, WDR13, ADM5, IL1RAPL1, SOX8, COL22A1, COL11A1, A2ML1-AS1, ENGASE, CICP5, UFL1-AS1, ZSCAN5A, UCN, HMGB3P22, PARD6B, GDF9, SNORD116-24, ZNF34, UFM1, ELAC1,
RIMKLB, ZBTB42, DSTYK, ZNF833P, PEBP1P2, OR7E22P, DAB1, LMNA, KLHL42, PAPPA-AS2, BLTP1, WDR77, SH3GL1P3, SLC35F6, ACYP1, COX7B, CBR1, HNRNPA1P16, PALD1, UPF3AP2, GOLGA6L9, PRICKLE1, GNPAT, SEPSECS, SPAG17,
AP2A2, CLK4, PMPCA, TELO2, STX17, ZNF345, RFLNA, SPEF2, SYNGR1, CORT, ACTRT3, GSG1, TBC1D9B, KCNMB4, USP6, MLF1, RSU1P3, NKD2, SPIN1, NPIPB15, RCOR3, TM2D2, MANBAL, RARRES1, SLC22A2,
CCNP, CD300LG, SAP18, CUEDC1, TAGLN, PPIEL, MGAT5B, HTR4, MACO1, ABCA17P, DUSP5P1, KATNAL1, MLXIPL, ZNF366, PSMD3, SLF2, RCOR2, TAS2R8, FLNB, GALT, CLMAT3, WDR73, C1orf52, NT5CP1, ELOBP3,
BEX3, MTRNR2L4, DLX5, SFRP4, CDHR4, UBE3D, ODAD2, BCAS2, RMDN1, MFAP3, SPEG, ARMC1, AASDHPPT, ATL1, MTNAP1, TMEM161B-DT, THUMPD1, CFAP90, DROSHA, ANKRD20A8P, ALDH1L1, MTRFR, MCFD2P1, NBAS, OTOGL,
KRT18P4, CNTN6, INAFM1, LINC00519, GATA6-AS1, CLCA1, ARHGAP22, ANKEF1, FAM3C, TAF9P3, ERICH2, MRPS18B, CNNM3, RAB6A, LINC00641, CETN4P, NAV2-AS5, AK1, TOMM5, GAPDHP2, EYA1, C4orf36, MAPK8, NOX1, PPP2R2D,
B3GALT1, MIR555, AKR1C1, IFT122, ST13, POGZ, DNLZ, SMPD4, MRPS7, COG6, IFT27, CBR3, IRX3, RNPC3, PLD3, NUDT19P3, POLR3F, INPP5F, PM20D2, SIK2, LINC00303, LINC00475, RHO, SP6, PDE5A,
CNN2P2, PTPN5, MRS2, TMEM65, PTMS, COQ8A, IL36R, GID4, POLI, KIRREL1-IT1, DPY19L1, SPOCK1, SNORA47, SLC2A4RG, PTMAP1, SSPN, MIA3, ZNF76, MED19, UFL1, FAM41C, LCMT2, ATP5PO, HOXD8, INHBB

Set: blood
1: The fluid that circulates in the heart, arteries, capillaries, and veins of a vertebrate animal carrying nourishment and oxygen to and bringing away waste products from all parts of the body. 2: A comparable fluid of an invertebrate. (BRENDA Tissue and Enzyme Source Ontology, BTO_0000089)
